Organism: Homo sapiens
Source: ChEA3 tissue library, endocrine glands
Content: genes co-expressed with the factor in samples of this tissue

Co-expressed genes (300):
RNF25, NUBP1, PFN4, RPGR, THRAP3, GLI1, RAP1A, FUBP3, ZFP91-CNTF, THSD7B, TTLL10, THRAP3P1, STK11IP, CIRSR, DNAJA2, THOP1, CCDC82, TAC1, CCDC9, MIOS, MAPRE3, NUP160, INO80B, CSDE1, RSPH1,
NFX1, RSBN1, MBD2, SAMM50, SPMIP6, MORN1, PHTF1, RRM2B, CLK2, CNOT3, PEX14, CORO2B, CAVIN4, ZNF653, RASL10A, VWA3B, SEL1L2, ASB14, C8orf58, RIBC1, RBM34, GOLGA8K, ADPGK, CFAP61, LSG1,
UNC45B, BEND6, MAP7D1, PGM2, LRRC71, MYH15, USP45, IWS1, USP31, SLC5A11, UBE2J2, TMEM151A, C9orf43, AMPD1, ANP32E, TRIM63, SEMA6C, LEMD3, NSMCE4A, FLNC, THPO, STYK1, CANX, KEAP1, LMF2,
ACTN2, RANBP9, ASIP, CATSPER3, ZNF92, HOXC9, HNRNPDL, HCN3, AC002310.11, MYL2, CCDC47, AURKC, MYO7B, DCAF15, CTC-260E6.2, SLN, TNNI2, RP11-2C24.9, RDH14, TNNT3, PPP1R36, AGGF1P8, DYNLT4, WDR38, TRDN,
AFAP1L1, CRHR2, CCDC102A, P2RX6, TNNT1, POLE2, NRIP2, ALKBH2, CASC3, TSKS, CCAR2, ZNF609, RP5-874C20.8, TSSK6, LARP4P, SMTNL1, TNNI1, DQX1, DTX2P1, ZKSCAN8P1, C1orf87, FAM169BP, CRYZ, OPN4, SBK3,
ODAM, NCAPH2, CYP3A7-CYP3A51P, SH2D4B, FUS, RP3-369A17.6, DBX2, MMP27, RP11-296A16.1, CTD-2026G22.1, RGS7, RP11-167N24.3, JPH4, GPR63, HS3ST6, YBX3, CTD-2027I19.2, ZNF446, ZNF622, MYF6, RP11-401N16.2, CALHM5, PMF1-BGLAP, RP4-781L3.1, ADAM8,
EWSR1, DDX23, TRIP6, XPNPEP2, RAPGEFL1, MTND4P4, TWIST2, PHOSPHO2, RNF112, RBAK-RBAKDN, SAGE4P, PRR25, PROC, BOLA2P2, MPHOSPH10, SRSF11, RP11-453D16.2, CLASRP, C10orf90, ALDH3A1, SPATA9, DHRS7C, GABRB1, RP11-365H23.1, MACO1,
PSMD8P1, RNASE13, RP11-380G5.3, RP11-748L13.7, IPPKP1, PTGER4P2, RP11-404P21.8, POTEB, RP11-752P2.2, RP11-126O22.9, PRSS59P, RP1-56K13.6, U66059.29, OR52N4, RP11-629F19.1, RP11-486O13.3, RP11-813P10.2, CUTC, CBX1P1, SP3P, TXNDC2, RP1-140K8.2, TSGA10IP, RP11-748L13.2, AC108448.2,
CCR12P, EBF3, TULP2, AC004980.8, PPAN, RP11-169K17.2, CTD-2528L19.3, OR1K1, ASGR2, CSRNP2, SPCS2P1, ZNF282, FABP5P1, LLNLR-271C9.1, TMEM270, IL18RAP, RP11-8P13.1, VIT, MIX23P1, NT5C3AP1, MTND4P5, MEX3A, RPL12P15, EIF4BP8, INMT-MINDY4,
RTN4IP1, BAG3, SPDYE9, NUP210L, ARX, DAZAP1, CARMIL3, LRRC17, KRTAP10-6, RP11-379B18.1, ABCF2, TMEM59, RPL17P26, FAM241B, CIR1P1, RPS20P5, RP11-172F4.2, RPL35AP32, JAKMIP1, RP11-49G2.4, ANGPTL8, RP11-417J1.3, MTHFSD, PPP1R12C, MACROH2A1,
RP11-368J22.2, DRD5, ADH5P4, ANKDD1B, RP11-777B9.4, BTF3L4P4, TEDDM2P, SNRPGP10, RP11-21G15.1, RPL37P1, BOLA3P3, RHBDF1P1, MTND1P27, CTD-3107M8.1, RP11-83M16.1, OR5F1, KCNH8, CBX1P3, ART5, ARMC7, LIG1, RP4-654H19.2, MAST2, TDRD10, MUCL1,
AP3B1, PPIAP27, OR7E104P, CES1P1, RP4-603I14.3, RP11-550C4.4, RAD21L1, ARPP21, AC133141.1, RPS27AP2, LGI4, ANXA8, NPAS1, RP11-432F4.2, TTC13, STX19, ALMS1P1, CNGA4, CFL1P6, RP11-443P15.2, CH17-8C20.5, RAB23, RPS3AP14, KIAA1755, EYS

Transcription factor: AKAP8 (A-kinase anchoring protein 8)
